Kinase: PHKG2 (phosphorylase kinase catalytic subunit gamma 2)
Species: Homo sapiens
Database: KEA3, STRING.bind library
Content: physical partners from STRING

Interacting proteins (46):
OCM2, BZW2, SPATA21, PHKA2, CABP2, SCGN, EFCAB9, CALML6, EFCAB7, YME1L1, NPEPPS, DRC8, VDAC2, TNNC1, OCM, EFCAB6, EFCAB11, CALB1, ZC3H15, EFCAB3, CALML4, CABP4, PHKB, TNNC2, CALM3,
AIF1L, CALML5, MYO19, CALM2, ATAD3C, EFCAB13, DRG1, CALN1, CABP7, RHBDL3, AIF1, TNPO1, PHKG1, RAC1, CALML3, CALM1, CABP1, PHKA1, CALB2, CABP5, PVALB
